Relations of Homo sapiens MAK16 in curated interaction databases, through Pathway Commons

MAK16 interacts with ACTA1 (BioGRID) [PMID 33961781]; ANLN (BioGRID) [PMID 31586073]; BIRC3 (BioGRID) [PMID 30948266]; BRIX1 (IntAct/BioGRID) [PMID 26344197, 28514442, 33961781]; CEBPZ (IntAct/BioGRID) [PMID 28514442, 33961781]; CIAO1 (BioGRID) [PMID 23891004, 37689310]; CIAO2B (BioGRID) [PMID 23891004]; CIT (BioGRID) [PMID 31586073]; CNBP (IntAct/BioGRID) [PMID 28514442, 33961781]; CSNK2A1 (IntAct/BioGRID) [PMID 22113938]; CSNK2A2 (IntAct/BioGRID) [PMID 26496610]; DCPS (BioGRID) [PMID 29478914]; DDX21 (BioGRID) [PMID 33961781]; DDX24 (IntAct/BioGRID) [PMID 28514442, 33961781]; DDX27 (IntAct/BioGRID) [PMID 28514442, 33961781]; DGCR8 (IntAct/BioGRID) [PMID 28514442, 33961781]; DKC1 (IntAct/BioGRID) [PMID 28514442]; EBNA1BP2 (IntAct/BioGRID) [PMID 28514442, 33961781]; ELAVL1 (BioGRID) [PMID 19322201]; EMC3 (BioGRID) [PMID 33961781]; ESR1 (IntAct/BioGRID) [PMID 31527615]; FBL (BioGRID) [PMID 34079125]; FGFBP1 (BioGRID) [PMID 33961781]; FHIP1B (IntAct) [PMID 34882091]; FRMD6 (IntAct/BioGRID) [PMID 28514442, 32296183, 33961781].
MAK16 interacts with FTSJ3 (IntAct/BioGRID) [PMID 26344197, 28514442, 33961781]; FYN (BioGRID) [PMID 33961781]; GAR1 (IntAct/BioGRID) [PMID 28514442]; GPATCH4 (IntAct/BioGRID) [PMID 28514442, 33961781]; GTPBP4 (IntAct/BioGRID) [PMID 28514442]; H1-1 (BioGRID) [PMID 33961781]; H1-2 (BioGRID) [PMID 33961781]; H1-4 (IntAct/BioGRID) [PMID 28514442, 33961781]; H2AC11 (BioGRID) [PMID 33961781]; H2AC13 (BioGRID) [PMID 33961781]; H2AC15 (BioGRID) [PMID 33961781]; H2AC16 (BioGRID) [PMID 33961781]; H2AC17 (BioGRID) [PMID 33961781]; H2AC21 (IntAct/BioGRID) [PMID 28514442]; HMGN4 (BioGRID) [PMID 33961781]; HNRNPH2 (IntAct/BioGRID) [PMID 26496610]; HP1BP3 (BioGRID) [PMID 33961781]; IFI16 (IntAct/BioGRID) [PMID 25665578, 25693804]; IL17B (BioGRID) [PMID 33961781]; JMY (BioGRID) [PMID 33961781]; KNOP1 (IntAct/BioGRID) [PMID 28514442, 33961781]; KRR1 (IntAct/BioGRID) [PMID 28514442, 33961781]; LIN28A (BioGRID) [PMID 33961781]; LIN7B (IntAct/BioGRID) [PMID 32296183]; LYAR (BioGRID) [PMID 33961781].
MAK16 interacts with MACROH2A2 (IntAct/BioGRID) [PMID 28514442, 33961781]; MAGEB2 (BioGRID) [PMID 33961781]; MDM2 (IntAct/BioGRID) [PMID 28514442, 33961781]; MKI67 (IntAct/BioGRID) [PMID 26949251]; MMS19 (BioGRID) [PMID 22678362]; MNDA (IntAct/BioGRID) [PMID 25665578]; MYBBP1A (BioGRID) [PMID 33961781]; MYC (BioGRID) [PMID 36424410]; MYCN (BioGRID) [PMID 35013218]; NEIL1 (BioGRID) [PMID 33961781]; NHSL3 (BioGRID) [PMID 33961781]; NIFK (BioGRID) [PMID 33961781]; NOC2L (IntAct/BioGRID) [PMID 28514442, 33961781]; NOC3L (IntAct/BioGRID) [PMID 28514442, 33961781]; NOL12 (IntAct/BioGRID) [PMID 28514442]; NOP2 (IntAct/BioGRID) [PMID 28514442]; NOP53 (BioGRID) [PMID 33961781]; NPM1 (IntAct/BioGRID) [PMID 26186194, 28514442, 33961781]; NPM3 (BioGRID) [PMID 33961781]; NR2C2 (BioGRID) [PMID 30463901]; NSA2 (IntAct/BioGRID) [PMID 28514442, 33961781]; NUP43 (BioGRID) [PMID 37689310]; NUPR1 (BioGRID) [PMID 32780723]; NVL (IntAct/BioGRID) [PMID 28514442, 33961781]; PAK6 (BioGRID) [PMID 33961781].
MAK16 interacts with PDCD11 (BioGRID) [PMID 33961781]; PDGFRA (IntAct/BioGRID) [PMID 26496610]; POLK (IntAct/BioGRID) [PMID 26496610]; PPAN (IntAct/BioGRID) [PMID 28514442]; PRKN (BioGRID) [PMID 35509820]; PRKRA (BioGRID) [PMID 33961781]; PUM3 (IntAct/BioGRID) [PMID 28514442, 33961781]; PURG (BioGRID) [PMID 33961781]; RAF1 (BioGRID) [PMID 36244648]; RARA (BioGRID) [PMID 26186194, 28514442, 33961781]; RBM28 (IntAct/BioGRID) [PMID 28514442, 33961781]; RBM34 (IntAct/BioGRID) [PMID 28514442, 33961781]; RBM39 (BioGRID) [PMID 28302793]; RBM4B (BioGRID) [PMID 33961781]; RIGI (BioGRID) [PMID 32513696]; RPF1 (IntAct/BioGRID) [PMID 28514442, 33961781]; RPF2 (IntAct/BioGRID) [PMID 28514442, 33961781]; RPL11 (BioGRID) [PMID 33961781]; RPL13 (BioGRID) [PMID 33961781]; RPL13A (BioGRID) [PMID 33961781]; RPL14 (BioGRID) [PMID 33961781]; RPL17 (BioGRID) [PMID 33961781]; RPL19 (BioGRID) [PMID 33961781]; RPL26L1 (IntAct/BioGRID) [PMID 28514442, 33961781]; RPL28 (BioGRID) [PMID 33961781].
MAK16 interacts with RPL3 (IntAct/BioGRID) [PMID 28514442, 33961781]; RPL30 (IntAct/BioGRID) [PMID 28514442, 33961781]; RPL31 (BioGRID) [PMID 33961781, 34079125]; RPL32 (IntAct/BioGRID) [PMID 28514442, 33961781]; RPL35 (BioGRID) [PMID 33961781]; RPL36AL (BioGRID) [PMID 33961781]; RPL4 (IntAct/BioGRID) [PMID 28514442, 33961781]; RPL5 (IntAct/BioGRID) [PMID 28514442, 33961781]; RPL7A (IntAct/BioGRID) [PMID 28514442, 33961781]; RPL8 (BioGRID) [PMID 33961781]; RPLP0 (BioGRID) [PMID 33961781]; RPS15 (IntAct/BioGRID) [PMID 28514442, 33961781]; RPS24 (BioGRID) [PMID 34079125]; RPS27A (IntAct/BioGRID) [PMID 28514442, 33961781]; RPS3A (BioGRID) [PMID 33961781]; RPS6 (IntAct/BioGRID) [PMID 29568061, 34079125]; RPSA (BioGRID) [PMID 33961781]; RRP1 (IntAct/BioGRID) [PMID 28514442, 33961781]; RRP1B (IntAct) [PMID 20926688]; RRP8 (IntAct/BioGRID) [PMID 28514442, 33961781]; RSL1D1 (BioGRID) [PMID 33961781]; RSL24D1 (IntAct/BioGRID) [PMID 28514442, 33961781]; SIRT7 (BioGRID) [PMID 22586326]; SMC6 (IntAct/BioGRID) [PMID 26496610]; SNRNP40 (BioGRID) [PMID 37689310].
MAK16 interacts with SRP14 (BioGRID) [PMID 33961781]; SRPK2 (IntAct/BioGRID) [PMID 32707033]; SRPK3 (IntAct/BioGRID) [PMID 32707033]; SRSF1 (BioGRID) [PMID 33961781]; SRSF4 (BioGRID) [PMID 33961781]; SRSF5 (BioGRID) [PMID 33961781]; SRSF6 (BioGRID) [PMID 33961781]; STAU1 (BioGRID) [PMID 29395067]; SURF6 (IntAct/BioGRID) [PMID 28514442, 33961781]; TECTB (BioGRID) [PMID 33961781]; TRIM67 (BioGRID) [PMID 36215168]; TSNAX (IntAct/BioGRID) [PMID 26496610]; TUB (BioGRID) [PMID 33961781]; TUBA8 (IntAct/BioGRID) [PMID 28514442, 33961781]; UBE2O (BioGRID) [PMID 34921745]; UTP23 (BioGRID) [PMID 33961781]; WDR5 (BioGRID) [PMID 33022573]; WDR74 (IntAct/BioGRID) [PMID 28514442, 33961781]; ZBTB47 (BioGRID) [PMID 33961781]; ZBTB48 (IntAct/BioGRID) [PMID 28514442, 33961781]; ZC3H10 (BioGRID) [PMID 33961781]; ZC3H3 (BioGRID) [PMID 33961781]; ZC3HAV1 (IntAct/BioGRID) [PMID 28514442, 33961781]; ZCCHC9 (IntAct/BioGRID) [PMID 28514442, 33961781]; ZCRB1 (IntAct/BioGRID) [PMID 28514442, 33961781].
MAK16 interacts with ZNF2 (IntAct/BioGRID) [PMID 28514442, 33961781]; ZNF346 (BioGRID) [PMID 33961781]; ZNF48 (BioGRID) [PMID 33961781]; ZNF524 (BioGRID) [PMID 33961781]; ZNF668 (BioGRID) [PMID 33961781]; ZNF71 (BioGRID) [PMID 33961781].